# nephrogenic mesenchyme morphogenesis

Organism: Homo sapiens
Source: miEAA, miRPathDB GO Biological process mature

microRNAs (1):
hsa-miR-34a-5p
